GO term: D-methionine transmembrane transport
Species: Pseudomonas aeruginosa PAO1
Database: Gene Ontology annotations
Description: The process in which D-methionine is transported across a lipid bilayer, from one side of a membrane to the other.
Identifier: GO:0048473
Parent terms: is a amino acid transmembrane transport; is a methionine transport; is a D-amino acid transport; is a carboxylic acid transmembrane transport
Aspect: biological process
Evidence codes: IBA biological aspect of ancestor

Genes annotated directly: involved in, IBA (5):
PA2349, PA2350, PA2351, PA5503, PA5504
